long-chain fatty acid import into peroxisome
Canis lupus familiaris, Gene Ontology annotations

The directed movement of a long-chain fatty acid into a peroxisome. A long-chain fatty acid has an aliphatic tail containing 13 to 22 carbons.

Identifier: GO:0015910
Synonyms: peroxisomal long-chain fatty acid import; peroxisomal long-chain fatty acid uptake
Parent terms: is a long-chain fatty acid transport; is a peroxisomal membrane transport; is a intracellular lipid transport; is a fatty acid transmembrane transport
Aspect: biological process
Evidence codes: IBA biological aspect of ancestor; IEA electronic annotation

Genes annotated directly (5):
- LOC119869278 (lysosomal cobalamin transporter ABCD4): involved in, IBA; IEA
- ABCD3 (ATP binding cassette subfamily D member 3): involved in, IEA; IBA
- ABCD2 (ATP binding cassette subfamily D member 2): involved in, IBA; IEA
- ABCD1 (ATP binding cassette subfamily D member 1): involved in, IEA; IBA
- ABCD4 (ATP binding cassette subfamily D member 4): involved in, IBA; IEA
